Organism: Mus musculus
Source: Alliance of Genome Resources disease annotations
Evidence codes: IEA electronic annotation; TAS traceable author statement

Associated genes (109):
- Ciita (class II transactivator): implicated via orthology, IEA based on Ciita (Rno)
- Cacna1b (calcium channel, voltage-dependent, N type, alpha 1B subunit): marker via orthology, IEA based on Cacna1b (Rno)
- Cnp (2',3'-cyclic nucleotide 3' phosphodiesterase): implicated via orthology, IEA based on Cnp (Rno)
- Nefl (neurofilament, light polypeptide): marker via orthology, IEA based on Nefl (Rno)
- Entpd1 (ectonucleoside triphosphate diphosphohydrolase 1): marker via orthology, IEA based on Entpd1 (Rno)
- Ghrl (ghrelin): implicated via orthology, IEA based on Ghrl (Rno)
- Il18r1 (interleukin 18 receptor 1): marker via orthology, IEA based on Il18r1 (Rno)
- Cd4 (CD4 antigen): implicated via orthology, IEA based on Cd4 (Rno)
- Flt1 (FMS-like tyrosine kinase 1): implicated via orthology, IEA based on FLT1 (Hsa)
- Ctsc (cathepsin C): marker via orthology, IEA based on Ctsc (Rno)
- Cd80 (CD80 antigen): implicated via orthology, IEA based on Cd80 (Rno)
- Il17a (interleukin 17A): marker via orthology, IEA based on Il17a (Rno)
- Il22b (interleukin 22B): marker via orthology, IEA based on Il22 (Rno)
- Lta (lymphotoxin A): marker via orthology, IEA based on Lta (Rno)
- Jak3 (Janus kinase 3): implicated via orthology, IEA based on Jak3 (Rno)
- Apoe (apolipoprotein E): marker via orthology, IEA based on Apoe (Rno)
- Ntrk1 (neurotrophic tyrosine kinase, receptor, type 1): marker via orthology, IEA based on Ntrk1 (Rno)
- Ccl3 (C-C motif chemokine ligand 3): marker via orthology, IEA based on Ccl3 (Rno)
- Cd28 (CD28 antigen): implicated via orthology, IEA based on Cd28 (Rno)
- B2m (beta-2 microglobulin): marker via orthology, IEA based on B2M (Hsa)
- Cx3cr1 (C-X3-C motif chemokine receptor 1): marker via orthology, IEA based on Cx3cr1 (Rno)
- Ccl1 (C-C motif chemokine ligand 1): marker via orthology, IEA based on Ccl1 (Rno)
- Cav3 (caveolin 3): marker via orthology, IEA based on Cav3 (Rno)
- Il13 (interleukin 13): implicated via orthology, IEA based on IL13 (Hsa)
- Pdgfb (platelet derived growth factor subunit B): implicated via orthology, IEA based on Pdgfb (Rno)
- C3 (complement component 3): marker via orthology, IEA based on C3 (Rno)
- Mbp (myelin basic protein): implicated via orthology, IEA based on MBP (Hsa)
- Spp1 (secreted phosphoprotein 1): implicated via orthology, IEA based on Spp1 (Rno)
- Bdnf (brain derived neurotrophic factor): marker via orthology, IEA based on Bdnf (Rno)
- Tlr4 (toll-like receptor 4): marker via orthology, IEA based on Tlr4 (Rno)
- Ccl5 (C-C motif chemokine ligand 5): marker via orthology, IEA based on Ccl5 (Rno)
- Ifnb1 (interferon beta 1, fibroblast): implicated via orthology, IEA based on Ifnb1 (Rno)
- H2-Ab1 (histocompatibility 2, class II antigen A, beta 1): implicated via orthology, IEA based on HLA-DQB1 (Hsa), RT1-Bb (Rno)
- Cpb2 (carboxypeptidase B2): marker via orthology, IEA based on Cpb2 (Rno)
- Tnf (tumor necrosis factor): marker via orthology, IEA based on Tnf (Rno)
- Pdgfra (platelet derived growth factor receptor, alpha polypeptide): implicated via orthology, IEA based on Pdgfra (Rno)
- Timp3 (tissue inhibitor of metalloproteinase 3): marker via orthology, IEA based on Timp3 (Rno)
- Casp3 (caspase 3): marker via orthology, IEA based on Casp3 (Rno)
- Il21 (interleukin 21): implicated via orthology, IEA based on Il21 (Rno)
- Casp9 (caspase 9): marker via orthology, IEA based on Casp9 (Rno)
- Vcam1 (vascular cell adhesion molecule 1): implicated via orthology, IEA based on Vcam1 (Rno)
- Sncb (synuclein, beta): implicated via orthology, IEA based on Sncb (Rno)
- Ngfr (nerve growth factor receptor (TNFR superfamily, member 16)): marker via orthology, IEA based on Ngfr (Rno)
- Stat1 (signal transducer and activator of transcription 1): marker via orthology, IEA based on Stat4 (Rno)
- Mag (myelin-associated glycoprotein): marker via orthology, IEA based on Mag (Rno)
- Qki (quaking, KH domain containing RNA binding): marker via orthology, IEA based on Qki (Rno)
- Tlr2 (toll-like receptor 2): marker via orthology, IEA based on Tlr2 (Rno)
- Vegfa (vascular endothelial growth factor A): marker via orthology, IEA based on VEGFA (Hsa), Vegfa (Rno) | implicated via orthology, IEA based on Vegfa (Rno)
- Il4 (interleukin 4): marker via orthology, IEA based on Il4 (Rno)
- Ngf (nerve growth factor): marker via orthology, IEA based on Ngf (Rno)
- Casp8 (caspase 8): marker via orthology, IEA based on Casp8 (Rno)
- Tgfb1 (transforming growth factor, beta 1): marker via orthology, IEA based on Tgfb1 (Rno)
- Adam17 (a disintegrin and metallopeptidase domain 17): marker via orthology, IEA based on Adam17 (Rno)
- Mmp9 (matrix metallopeptidase 9): marker via orthology, IEA based on Mmp9 (Rno)
- Mmp2 (matrix metallopeptidase 2): implicated via orthology, IEA based on Mmp2 (Rno)
- Havcr2 (hepatitis A virus cellular receptor 2): marker via orthology, IEA based on Havcr2 (Rno)
- Fasl (Fas ligand): implicated via orthology, IEA based on FASLG (Hsa)
- Il2ra (interleukin 2 receptor, alpha chain): marker via orthology, IEA based on Il2ra (Rno)
- Ptn (pleiotrophin): marker via orthology, IEA based on Ptn (Rno)
- Il18 (interleukin 18): implicated via orthology, IEA based on Il18 (Rno)
- H2-Ea (histocompatibility 2, class II antigen E alpha): implicated via orthology, IEA based on HLA-DRA (Hsa)
- Mmp7 (matrix metallopeptidase 7): marker via orthology, IEA based on Mmp7 (Rno)
- Ncam1 (neural cell adhesion molecule 1): marker via orthology, IEA based on Ncam1 (Rno)
- Mapt (microtubule-associated protein tau): implicated via orthology, IEA based on Mapt (Rno)
- Cx3cl1 (C-X3-C motif chemokine ligand 1): marker via orthology, IEA based on Cx3cl1 (Rno)
- Pdgfrb (platelet derived growth factor receptor, beta polypeptide): implicated via orthology, IEA based on Pdgfrb (Rno)
- H2-Aa (histocompatibility 2, class II antigen A, alpha): implicated via orthology, IEA based on RT1-Ba (Rno)
- Plp1 (proteolipid protein (myelin) 1): implicated via orthology, IEA based on PLP1 (Hsa)
- Il1rn (interleukin 1 receptor antagonist): implicated via orthology, IEA based on IL1RN (Hsa)
- C6 (complement component 6): implicated via orthology, IEA based on C6 (Rno)
- Aqp4 (aquaporin 4): marker via orthology, IEA based on Aqp4 (Rno)
- Rhoa (ras homolog family member A): marker via orthology, IEA based on Rhoa (Rno)
- Il16 (interleukin 16): implicated via orthology, IEA based on Il16 (Rno)
- Il22 (interleukin 22): marker via orthology, IEA based on Il22 (Rno)
- Srsf9 (serine and arginine-rich splicing factor 9): implicated via orthology, IEA based on SRSF9 (Hsa)
- Il12b (interleukin 12b): marker via orthology, IEA based on Il12b (Rno)
- Mdk (midkine): marker via orthology, IEA based on Mdk (Rno)
- Fgf2 (fibroblast growth factor 2): marker via orthology, IEA based on Fgf2 (Rno)
- Ikzf4 (IKAROS family zinc finger 4): implicated, TAS (Ikzf4<tm1Djr>) PMID:31296356
- Ccr5 (C-C motif chemokine receptor 5): marker via orthology, IEA based on Ccr5 (Rno)
- Cxcr3 (C-X-C motif chemokine receptor 3): implicated via orthology, IEA based on Cxcr3 (Rno)
- Shh (sonic hedgehog signaling molecule): marker via orthology, IEA based on Shh (Rno)
- Ccl11 (C-C motif chemokine ligand 11): marker via orthology, IEA based on Ccl11 (Rno)
- H2-Eb1 (histocompatibility 2, class II antigen E beta): implicated via orthology, IEA based on HLA-DRB1 (Hsa)
- Olig2 (oligodendrocyte transcription factor 2): marker via orthology, IEA based on Olig2 (Rno)
- Anxa1 (annexin A1): marker via orthology, IEA based on Anxa1 (Rno)
- Ccl2 (C-C motif chemokine ligand 2): marker via orthology, IEA based on Ccl2 (Rno)
- Dab2 (disabled 2, mitogen-responsive phosphoprotein): marker via orthology, IEA based on Dab2 (Rno)
- Il10ra (interleukin 10 receptor, alpha): marker via orthology, IEA based on Il10ra (Rno)
- Hmgcr (3-hydroxy-3-methylglutaryl-Coenzyme A reductase): implicated via orthology, IEA based on Hmgcr (Rno)
- Ccr2 (C-C motif chemokine receptor 2): marker via orthology, IEA based on Ccr2 (Rno)
- Aif1 (allograft inflammatory factor 1): marker via orthology, IEA based on Aif1 (Rno)
- Ptgs2 (prostaglandin-endoperoxide synthase 2): marker via orthology, IEA based on Ptgs2 (Rno)
- Gpx3 (glutathione peroxidase 3): marker via orthology, IEA based on Gpx3 (Rno)
- Rangrf (RAN guanine nucleotide release factor): implicated via orthology, IEA based on Rangrf (Rno)
- Tbx21 (T-box 21): marker via orthology, IEA based on Tbx21 (Rno)
- Ctla4 (cytotoxic T-lymphocyte-associated protein 4): implicated via orthology, IEA based on CTLA4 (Hsa)
- Itga4 (integrin alpha 4): implicated via orthology, IEA based on Itga4 (Rno)
- H2-Eb2 (histocompatibility 2, class II antigen E beta2): implicated via orthology, IEA based on HLA-DRB1 (Hsa)
- Il10 (interleukin 10): implicated via orthology, IEA based on Il10 (Rno)
- Tgfb2 (transforming growth factor, beta 2): marker via orthology, IEA based on Tgfb2 (Rno)
- Il6 (interleukin 6): marker via orthology, IEA based on Il6 (Rno)
- Cd86 (CD86 antigen): marker via orthology, IEA based on Cd86 (Rno)
- A2m (alpha-2-macroglobulin): implicated via orthology, IEA based on A2m (Rno)
- Igf1 (insulin-like growth factor 1): implicated via orthology, IEA based on IGF1 (Hsa)
- Akap12 (A kinase anchor protein 12): marker via orthology, IEA based on Akap12 (Rno)
- Mog (myelin oligodendrocyte glycoprotein): implicated via orthology, IEA based on MOG (Hsa), Mog (Rno) | marker via orthology, IEA based on Mog (Rno)
- Cspg4 (chondroitin sulfate proteoglycan 4): marker via orthology, IEA based on Cspg4 (Rno)
- Ptgs1 (prostaglandin-endoperoxide synthase 1): marker via orthology, IEA based on Ptgs1 (Rno)

Further genes annotated to more specific terms (12):
Slc6a4 Serpinf1 Ifng Disc1 Ren1 Ccl24 Kir3dl1 Cxcl9 Trpc6 Prf1 Ren2 Kir3dl2

Disease: encephalomyelitis
A general term indicating inflammation of the BRAIN and SPINAL CORD, often used to indicate an infectious process, but also applicable to a variety of autoimmune and toxic-metabolic conditions. There is significant overlap regarding the usage of this term and ENCEPHALITIS in the literature.
Identifier: DOID:640
Synonyms: encephalitis &/or myelitis; inflammatory encephalomyelitis; myeloencephalitis
Parent terms: is a central nervous system disease; is a Inflammation
Child terms with annotated genes: acute disseminated encephalomyelitis (5); chronic fatigue syndrome (16)
